Set: hsa-miR-585
Species: Homo sapiens
Database: Harmonizome dataset TargetScan Predicted Nonconserved microRNA Targets
Description: microRNA 585. microRNAs (miRNAs) are short (20-24 nt) non-coding RNAs that are involved in post-transcriptional regulation of gene expression in multicellular organisms by affecting both the stability and translation of mRNAs. miRNAs are transcribed by RNA polymerase II as part of capped and polyadenylated primary transcripts (pri-miRNAs) that can be either protein-coding or non-coding. The primary transcript is cleaved by the Drosha ribonuclease III enzyme to produce an approximately 70-nt stem-loop precursor miRNA (pre-miRNA), which is further cleaved by the cytoplasmic Dicer ribonuclease to generate the mature miRNA and antisense miRNA star (miRNA*) products. The mature miRNA is incorporated into a RNA-induced silencing complex (RISC), which recognizes target mRNAs through imperfect base pairing with the miRNA and most commonly results in translational inhibition or destabilization of the target mRNA. The RefSeq represents the predicted microRNA stem-loop. [provided by RefSeq, Sep 2009] (NCBI Entrez Gene Database, 693170)
Link: http://www.targetscan.org/cgi-bin/targetscan/vert_70/targetscan.cgi?mirg=hsa-miR-585
Set type: microRNA
Association: target gene-microRNA associations predicted using nonconserved miRNA seed sequences
Measurement: association by computational motif search

Genes (94):
- GPR12 (G protein-coupled receptor 12)
- CAPN9 (calpain 9)
- CD34 (CD34 molecule)
- CLSPN (claspin)
- HAVCR1 (hepatitis A virus cellular receptor 1)
- VPS4A (vacuolar protein sorting 4 homolog A)
- C6orf136 (chromosome 6 open reading frame 136)
- SPOCK1 (SPARC (osteonectin), cwcv and kazal like domains proteoglycan 1)
- PSME3 (proteasome activator subunit 3)
- OPRL1 (opioid related nociceptin receptor 1)
- RAVER2 (ribonucleoprotein, PTB binding 2)
- CDC25B (cell division cycle 25B)
- CORO1B (coronin 1B)
- CT62 (cancer/testis associated 62)
- ITPR3 (inositol 1,4,5-trisphosphate receptor type 3)
- PKD2 (polycystin 2, transient receptor potential cation channel)
- EXTL3 (exostosin like glycosyltransferase 3)
- MITF (melanocyte inducing transcription factor)
- DEDD (death effector domain containing)
- PAK6 (p21 (RAC1) activated kinase 6)
- KALRN (kalirin RhoGEF kinase)
- C1orf21 (chromosome 1 open reading frame 21)
- TMEM102 (transmembrane protein 102)
- SPCS3 (signal peptidase complex subunit 3)
- OR7D2 (olfactory receptor family 7 subfamily D member 2)
- TRIM4 (tripartite motif containing 4)
- IRF9 (interferon regulatory factor 9)
- GALNT6 (polypeptide N-acetylgalactosaminyltransferase 6)
- RCC2 (regulator of chromosome condensation 2)
- ATP6V1C1 (ATPase H+ transporting V1 subunit C1)
- PRPF4 (pre-mRNA splicing tri-snRNP complex factor PRPF4)
- NUDT10 (nudix hydrolase 10)
- VMAC (vimentin type intermediate filament associated coiled-coil protein)
- PER1 (period circadian regulator 1)
- CXorf65 (chromosome X open reading frame 65)
- APC2 (APC regulator of Wnt signaling pathway 2)
- HOXA7 (homeobox A7)
- KCNMA1 (potassium calcium-activated channel subfamily M alpha 1)
- FKRP (fukutin related protein)
- RNF144B (ring finger protein 144B)
- AMDHD1 (amidohydrolase domain containing 1)
- SNAP91 (synaptosome associated protein 91)
- RUSC2 (RUN and SH3 domain containing 2)
- SUN2 (Sad1 and UNC84 domain containing 2)
- GPRIN1 (G protein regulated inducer of neurite outgrowth 1)
- ZCCHC4 (zinc finger CCHC-type containing 4)
- FSCN1 (fascin actin-bundling protein 1)
- ABO (ABO, alpha 1-3-N-acetylgalactosaminyltransferase and alpha 1-3-galactosyltransferase)
- CEND1 (cell cycle exit and neuronal differentiation 1)
- FAM43B (family with sequence similarity 43 member B)
- RANBP3 (RAN binding protein 3)
- SHANK3 (SH3 and multiple ankyrin repeat domains 3)
- FLYWCH1 (FLYWCH-type zinc finger 1)
- ATOSB (atos homolog B)
- C8A (complement C8 alpha chain)
- ZC3H8 (zinc finger CCCH-type containing 8)
- MTRR (5-methyltetrahydrofolate-homocysteine methyltransferase reductase)
- RNF39 (ring finger protein 39)
- SHISA5 (shisa family member 5)
- ORAI1 (ORAI calcium release-activated calcium modulator 1)
- DBP (D-box binding PAR bZIP transcription factor)
- KIF5C (kinesin family member 5C)
- TMEM229A (transmembrane protein 229A)
- TMC1 (transmembrane channel like 1)
- NUB1 (negative regulator of ubiquitin like proteins 1)
- SPMIP5 (sperm microtubule inner protein 5)
- TSPAN18 (tetraspanin 18)
- TEX28 (testis expressed 28)
- GATD1 (glutamine amidotransferase class 1 domain containing 1)
- KIDINS220 (kinase D interacting substrate 220)
- TRIM67 (tripartite motif containing 67)
- LINGO3 (leucine rich repeat and Ig domain containing 3)
- RASL10B (RAS like family 10 member B)
- CDK12 (cyclin dependent kinase 12)
- LINC01465 (long independently transcribed non-coding RNA 1465)
- NDUFA8 (NADH:ubiquinone oxidoreductase subunit A8)
- CD247 (CD247 molecule)
- SFRP4 (secreted frizzled related protein 4)
- UBE3B (ubiquitin protein ligase E3B)
- P2RY13 (purinergic receptor P2Y13)
- NKAIN2 (sodium/potassium transporting ATPase interacting 2)
- EHD3 (EH domain containing 3)
- FGF11 (fibroblast growth factor 11)
- ADM5 (adrenomedullin 5 (putative))
- COG2 (component of oligomeric golgi complex 2)
- NUMBL (NUMB like endocytic adaptor protein)
- ZNF135 (zinc finger protein 135)
- HRH2 (histamine receptor H2)
- CPT1B (carnitine palmitoyltransferase 1B)
- PIK3R3 (phosphoinositide-3-kinase regulatory subunit 3)
- CSMD3 (CUB and Sushi multiple domains 3)
- PDCD11 (programmed cell death 11)
- MAPK1 (mitogen-activated protein kinase 1)
- MYO1C (myosin IC)
